# mmu-miR-3093-3p

Organism: Mus musculus
Source: Enrichr library TargetScan microRNA 2017
Set type: predicted targets of a microRNA
Resource: http://www.targetscan.org/

Genes (1971):
1700024G13Rik, 2900026A02Rik, Abat, Abca4, Abca9, Abcb9, Abcc9, Abcg1, Abcg5, Abl2, Ablim1, Acaca, Acbd5, Ache, Acly, Acsbg1, Acsl1, Acss1, Actr1a, Acvr2b, Adam12, Adamts19, Adamts2, Adamts3, Adamtsl1,
Adar, Adarb1, Adarb2, Adat2, Adcy1, Adcy2, Adcy3, Adcy6, Adcyap1r1, Add3, Adgra1, Adgrd1, Adgrl1, ADH6, Adora2a, Aebp2, Aen, Afap1, Afap1l1, Afdn, Aff1, Aff2, Aff4, Afmid, Agap1,
Agfg2, Agpat1, Agpat3, Agpat4, Agtr2, Ahcyl1, Ahdc1, Ahr, Ahsg, Aif1l, Airim, Ak5, Akap11, Akap6, Akap7, Akt1, Akt2, Akt3, Alcam, Aldh1a2, Aldh4a1, Alg1, Alg2, Alkbh5, Alx3,
Alx4, Amd1, Amer1, Ammecr1, Ammecr1l, Amotl1, Ampd2, Ampd3, Anapc1, Angel1, Angpt1, Angptl2, Ank, Ank3, Ankfy1, Ankrd29, Ankrd33, Ankrd33b, Ankrd34a, Ankrd50, Anks1b, Ano7, Antxr1, Antxr2, Ap3d1,
Ap3m2, Ap5s1, Apba1, Aph1b, Aqp1, Aqp3, Arcn1, Arel1, Arf3, Arfgap1, Arg2, Arhgap1, Arhgap10, Arhgap24, Arhgap28, Arhgap29, Arhgap31, Arhgap40, Arhgef15, Arhgef17, Arhgef2, Arhgef26, Arhgef7, Arhgef9, Ark2c,
Arl1, ARL17A, Arl3, Arl4d, Arl5a, Armc2, Armc8, Armcx6, Arpin, Arpp19, Arpp21, Arrb1, Arrb2, Arrdc4, Arx, Asap1, Asap2, Asb1, Asb6, Asb8, Ascc1, Ascc3, Asic1, Asph, Asphd2,
Astn1, Atad2b, Atcay, Atf3, Atf6, Atf7, Atg4b, Atg5, Atmin, Atp11a, Atp11b, Atp1b4, Atp2b1, Atp2b2, Atp4b, Atp5if1, Atp6v0d2, Atp6v1g2, Atp7a, Atp8a1, Atp8b2, Atp8b3, Atp9a, Atpaf1, Atrn,
Atrnl1, Atxn1l, Atxn7l3, Axin2, Axl, B3galnt1, B3gat1, B3gnt5, B3gnt7, B4galnt3, B4galt6, Babam1, Babam2, Bach1, Bach2, Bahcc1, Bak1, Basp1, Bcat1, Bckdhb, Bcl2l1, Bcl2l11, Bcl2l15, Bcl9l, Bdh1,
Begain, Bgn, Bicral, Bin3, Bloc1s6, Bmf, Bmp8a, Bmp8b, Bmpr2, Bnc2, Bnip3, Bod1, Brat1, Brms1, Brox, Brsk2, Bsn, Btbd2, Btbd6, BTN2A1, Btn2a2, Btrc, C10ORF105, C11ORF53, C14ORF119,
C15ORF52, C16ORF71, C17ORF102, C17ORF53, C18ORF63, C1ORF21, C1ORF27, C20ORF173, C20ORF202, C21ORF91, C22ORF46, C2ORF68, C2ORF88, C3ORF67, C5ORF24, C6ORF89, C8ORF34, C9ORF57, Ca2, Ca6, Cabin1, Cables1, Cabp7, Cacna1h, Cacnb1,
Cacnb2, Cacnb3, Cacng3, Cacng8, Calm1, Caln1, Camk2a, Camk2b, Camk2d, Camk4, Camsap2, Canx, Capn15, Capn5, Capns1, Capza2, CASC10, Casp3, Casz1, Cbfa2t2, Cbfa2t3, Cbl, Cbx4, Cbx5, Ccdc120,
Ccdc141, Ccdc184, Ccdc186, Ccdc191, Ccdc198, Ccdc47, Ccdc50, Ccdc71, Ccdc71l, CCL21, Ccnd1, Ccndbp1, Ccnt2, Ccr2, Ccsap, Cd300lg, Cd40, Cd46, Cd59a, Cdc25a, Cdc73, Cdca4, Cdcp2, Cdh13, Cdh5,
Cdhr1, Cdipt, Cdk13, Cdk14, Cdk9, Cdon, Cds1, Cds2, Celf1, Celsr2, Cenpb, Cenpe, Cenpf, Cenpk, Cenpu, Cep170b, Cep350, Cep55, Cep85l, Cerk, CES3, Cfap263, Cfap69, Cfap73, Cgnl1,
Chac1, Chd6, Chd7, Chid1, Chit1, Chrna2, Chrna3, Chrna5, Chst11, Chst14, Chst4, CHST6, CHURC1-FNTB, Cidec, Cilp2, Cks1b, Clcn5, Clcn6, Cldn12, Cldn19, Cldn4, Clec4e, Clec4f, Clic4, Cln5,
Clns1a, Clock, Clrn1, Clspn, Clstn2, CLTCL1, Clxn, Cmip, Cmklr1, Cmtm4, Cnnm1, Cnpy3, Cntn2, Cntnap2, Cobl, Cobll1, Coch, Cog5, Cog6, Col10a1, Col17a1, Col19a1, Col26a1, Col4a1, Col5a3,
Col7a1, Commd2, Coq5, Cox11, Cox15, Cox18, Cox7a2, Cpeb2, Cped1, Cplx1, Cplx2, Cplx3, Cpne3, Cpne5, Cpped1, Cps1, Cpt1a, Cpz, Crat, Creb5, Crebzf, Crim1, Crkl, Crlf1, Crlf3,
Crocc, Crtc3, Csde1, Csf2rb, Csmd1, Csnk1g1, Csrp1, Ctcfl, Ctdspl, Ctif, Ctnnbip1, Ctrl, Ctso, Cttnbp2nl, Cux2, Cwc25, Cxcl9, Cxcr2, CXORF57, Cyld, Cyp2s1, Cyp2u1, Cysltr2, Cysrt1, Cyth3,
D630045J12Rik, Daam2, Dab2, Dab2ip, Dag1, Dazap2, Dbh, Dbx2, Dcaf10, Dcakd, Dclk1, Dcp1a, Dctn1, Dctn5, Ddost, Ddx21, Ddx3x, Degs1, Dennd4b, Deptor, Derl1, Desi1, Deup1, Dgkb, Dgke,
Dgki, Cit, Dhrs11, DHRS12, Dhx36, Dhx8, Diaph1, Dicer1, Dido1, Dip2c, Dipk1a, Diras2, Disc1, Disp2, Dlat, Dlec1, Dlgap1, Dlgap2, Dmtn, Dmxl1, Dnai4, Dnaja4, Dnajb5, Dnajc10, Dnajc16,
Dnajc27, Dnajc5b, Dnal1, Dnal4, Dnmbp, Dock8, Dock9, Dok7, Dph3, Dph6, Dpy19l3, Dpysl2, Dpysl5, Dsc2, Dsg1a, Dsg4, Dsp, Dst, Dstyk, Dtd1, Dtna, Dtx3l, Dtx4, Dus4l, Dusp29,
Dusp8, Dusp9, Dyrk1a, Dzip1, Dzip1l, E2f1, E2f2, E2f3, E2f7, Ebf1, Eda, Edem1, Ednrb, Edrf1, Eepd1, Efnb3, Efr3b, Egflam, Ehd1, Ehf, Eif1, Eif2b3, Eif3b, Eif4e, Eif4ebp2,
Eif5a2, Elavl1, Elavl3, Elfn2, Elmo1, Elmod3, Elovl1, Elovl5, Elovl7, Emc9, Eml1, Eml4, Eml5, Endod1, Eng, Eno2, Enoph1, Enpp6, Epb41l4b, Epb41l5, Epg5, Ephb2, Eppin, EPPIN-WFDC6, Drc3,
Eral1, Erbb4, Erbin, Ercc4, Eri3, Ermn, Ero1b, Esyt2, Etnk1, Evl, Evpl, Exd2, Exoc5, Exoc8, Exosc2, Exph5, Extl2, Eya1, F8, Faap100, Faap20, Fads1, Fahd2a, Fam13b, Fam149b,
Fam161a, Fam163a, Fam167a, Fam170b, Fam177a, Fam199x, Fam20b, Fam217b, Fam222a, Fam222b, Fam234b, Fam50a, Fam76a, Fam81a, Fars2, Fat3, Faxc, Fbxl2, Fbxl3, Fbxl4, Fbxl7, Fbxo28, Fbxo41, Fcho1, Fech,
Fem1c, Fgd5, Fgd6, Fgf1, Fgf12, Fgf18, Fgf5, Fkbp5, Flii, Flnb, Flrt2, Flt1, Flywch1, Fmn1, Fmnl3, Fmo2, Fmod, Fnbp1, Fnbp1l, Fndc3a, Fndc3b, Fntb, Foxd2, Foxl1, Foxn3,
Frmd4a, Frmd6, Fshb, Fstl4, Fstl5, Fut4, Fut9, Fxn, Fxr2, Fxyd6, Fxyd7, Rufy3, Fzd1, Fzd9, Gab1, Gabrb2, Gadl1, Gal, Galnt1, Galnt13, Galnt16, Galnt2, Gan, Gapvd1, Gars1,
Gas2, Gcfc2, Gcsam, Gdap1, Gemin5, Get1, Gfra1, Gga2, Gid4, Gigyf1, Gipc1, Gja3, Gjb4, Gjd3, Gk, Gk5, Glce, Glg1, Glra2, Glrx, Gls, Glul, Glyat, Gna12, Gna13,
Gnai1, Gnal, Gnao1, Gnaq, Gnat1, Gnb1, Gng12, Gng2, Gng4, Gnrhr, Gns, Golga1, Golga4, Golm1, Golm2, Golt1b, Gosr2, Gpat3, Gpbp1, Gpc1, Gpc4, Gpc6, Gpd1, Gpd2, Gphn,
Gpi1, Gpr107, Gpr132, Gpr137c, Gpr155, Gprin3, Gpsm1, Gpx3, Grhl2, Grin2b, Grin3a, Grin3b, Grina, Grk3, Gse1, Gsg1l, Gsk3b, Gspt1, Gtpbp1, Gucd1, Gucy1a1, Gucy2c, Gys2, H13, H2az2,
H6pd, Hbs1l, Hcar1, Hcfc1, Hcn3, Hdac4, Hddc3, Hdlbp, Hectd2, Hectd3, Hecw1, Hemk1, Hepacam, Hephl1, Hes5, Hexim1, Heyl, Hgsnat, Hhat, Hhla1, Hic2, Hif1an, Higd1a, Hip1, Hipk3,
Hivep2, Hmga2, Hmgb1, Hmgcl, Hnrnpa0, Hnrnpdl, Hnrnpk, Hnrnpul2, Hook3, Hoxa1, Hps3, Hrh4, Hs1bp3, Hs3st2, Hs6st3, Hsd17b12, Hsf5, HSFY1, Hsfy2, Hspb2, Hspbp1, Htr7, Hunk, Iapp, Ica1,
Ica1l, Icmt, Icos, Idh1, Ido2, Iffo1, Iffo2, Ifi35, Ifitm2, Ifitm5, Igf1r, Igf2, Igsf10, Ikbkb, Ikbkg, Ikzf1, Ikzf2, Ikzf3, Il13, Il17ra, Il22ra2, Il31, Il36b, Il36rn, Il4ra,
Il6ra, Ildr2, Impa1, Ing5, Inka2, Ino80d, Inpp4a, Ints6, Ip6k1, Ipmk, Iqcj, Iqgap1, Iqsec3, Irf2, Irf2bp2, Irf4, Irgq, Irs1, Irx2, ISY1-RAB43, Itga2, Itga3, Itgal, Itk, Itpkc,
Itsn2, Jakmip3, Jcad, Jmjd6, Jmjd8, Jmy, Jph1, Jund, Kalrn, Kank2, Kat14, Katnal1, Katnbl1, Kbtbd13, Kcna1, Kcnab2, Kcnc4, Kcnd2, Kcng4, Kcnh1, Kcnh8, Kcnk10, Kcnk15, Kcnk3, Kcnma1,
Kcnq1, Kcns2, Kctd1, Kctd12, Kctd15, Kctd16, Kctd5, Kdelr3, Kdm4a, Kdm4c, Kdm5c, Kdm7a, Khnyn, KIAA0355, KIAA0930, KIAA1522, Kif1a, Kif21b, Kif3a, Kif3b, Kif3c, Klc4, Klf11, Klf12, Klf13,
Klf16, Klhdc1, Klhl18, Klhl2, Klhl23, Klhl30, Klhl8, Klk10, KLLN, Kmt2a, Kpna4, Kremen1, Krt78, Krt82, Krtcap3, Ksr2, L1td1, L2hgdh, Lactb, Lamc2, Lamc3, Lamp2, Large2, Larp1, Lats2,
LCE2C, LCE2D, Lclat1, Lcor, Ldah, Ldb3, Ldlr, Ldlrad4, Lefty2, Letm2, Lgals9, LGALS9C, Lgalsl, Lhfpl2, Lhfpl3, Lhpp, Lhx3, Lifr, LILRA3, Lima1, Lin28b, Lin7c, LINC00598, Lipa, Lipg,
Lix1, Lmbr1, Lmln, Lmo1, Lmod1, Lmtk2, Lonrf2, Lpgat1, Lpin1, Lpin2, Lpp, Lrat, Lratd1, Lratd2, Lrba, Lrch1, Lrch2, Lrig1, Lrp1, Lrp4, Lrp6, Lrp8, Lrrc55, Lsm12, Ltk,
Luc7l3, Lurap1l, Luzp1, Luzp2, Lypd6, Lyrm9, Lzts1, Lzts3, Mad2l2, Maf1, Mafg, Mafk, Magi3, Man1a, Man1a2, Map1b, Map3k13, Map3k2, Map3k3, Map4k4, Mapk14, Mapk9, Mapkapk2, Mapkbp1, Mapre2,
Mapre3, Marchf3, Marchf8, Mark1, Masp1, Max, Mbd2, Mblac2, Mbnl3, Mcc, Mcmbp, Mcph1, Mctp2, Mcts1, Mcur1, Mdga1, Mdm2, Mdp1, Med14, Med22, Med29, Med4, Mef2a, Mef2d, Megf10,
Meltf, Mep1a, Mfap3, Mfap5, Mgat4a, Mgat5b, Mgme1, Mgmt, Mgrn1, Mib1, Mical3, Micu3, Midn, Mief1, Mier3, Miga1, Minar1, Mindy2, Mkrn2, Mllt10, Mllt3, Mlx, Mmaa, Mmab, Mmgt1,
Mmp16, Mmp19, Mmp24, Mocs1, Morc3, Mpdu1, Mpi, Mpp2, Mpp3, Mpp7, Mpped2, Mras, Mrc1, Mrgprf, Mrpl10, Mrpl49, Mrtfb, Msmo1, Msrb1, Msrb3, Mtch2, Mtcl3, Mtmr1, Mtmr2, Mtmr6,
Mtmr9, Mtss2, Mturn, Mtus2, Mtx3, Muc13, Mucl3, Mxd1, Mxd4, Mycbp2, Myh7b, Myl1, Mylk3, Myo1b, Myo3b, Myo5a, Myo5b, Myo6, Mzt1, Naa35, Naa60, Naaa, Nab1, Naif1, Nap1l4,
Nat8l, Natd1, Nav2, Nav3, Nbea, Ncald, Nccrp1, Ncmap, Ncoa1, Ndfip2, Ndor1, Ndrg3, Ndst1, Ndufa8, Ndufv1, Necap1, NEDD8-MDP1, Nedd9, Nell1, Nell2, Neo1, Neurl1a, Neurl1b, Nf2, Nfam1,
Nfatc4, Nfia, Nfib, Nfx1, Ngfr, Nherf2, Nhs, Niban1, Ninj2, Nkd1, Nkrf, Nktr, Nkx3-1, Nmnat2, Nmur1, Nnt, Nolc1, Nono, Nos1ap, Cnp, Npr3, Nptxr, Nr0b1, Nr1d2, Nr2e3,
Nr3c1, Nr5a2, Nrbp2, Nrgn, Nrn1, Nrxn2, Nsd2, Nsmf, Nt5c1b, Nt5dc1, Ntn1, Ntrk2, Nudcd3, Nudt18, Nudt3, Nudt4, Nudt8, Nufip2, Numb, Nup93, Nxpe3, Nyap2, Oas1b, Oaz1, Ocrl,
Ogdh, Oip5, Olfml3, Onecut2, Oprl1, Orm1, Osbpl10, Osbpl2, Osbpl9, Otor, Otulin, Ovol1, P2rx2, P3h1, Pacsin1, Padi2, Pafah1b1, Paip2b, Pak2, Pak6, Pald1, Pals1, Pan3, Panx3, Paqr3,
Pard3, Pard3b, Pard6g, Parm1, Parp8, Pars2, Parvb, Pax3, Pbx1, Pbxip1, Pcdh11x, PCDH11Y, Pcdh15, Pcdh18, Pcdhga1, Pcdhga10, Pcdhga11, Pcdhga12, Pcdhga2, Pcdhga3, Pcdhga4, Pcdhga5, Pcdhga6, Pcdhga7, Pcdhga8,
Pcdhga9, Pcdhgb1, Pcdhgb2, PCDHGB3, Pcdhgb4, Pcdhgb5, Pcdhgb6, Pcdhgb7, Pcdhgc3, Pcdhgc4, Pcdhgc5, Pcf11, Pcgf3, Pcgf5, Pck1, Pcolce2, Pcsk5, Pcsk6, Pcsk7, Pcyt1b, Pde10a, Pde11a, Pde4a, Pde4d, Pde4dip,
Pde5a, Pde6h, Pde7b, Pdgfrb, Pdhb, Pdk1, Pdk3, Pdpk1, Pdxdc1, Per1, Per3, Pex14, Pex5l, Pfkfb3, Pfkfb4, Pgk1, Pgr, Phactr1, Phc1, Phf13, Phf2, Phka1, Phka2, Phlda3, Phox2b,
Phtf2, Phyhip, Phyhipl, Pi15, Pick1, Pigv, Pik3cg, Pik3r1, Pik3r3, Pim3, Pip4p2, Pitpnm2, Pitpnm3, Pitx1, Pkhd1l1, Pkn2, Plag1, Plagl2, Plau, Plbd2, Plcb2, Plcd1, Plcg1, Plch2, Plcxd2,
Plekha6, Plekha7, Plekhg2, Plekhg7-ps1, Plekhj1, Plekhm2, Plekhs1, Plod1, Pls1, Plxna1, Plxna4, Pmepa1, Pml, Pnma2, Pnma8b, Pnoc, Pnpt1, Podn, Poldip3, Polr1a, Polr2h, Pomgnt2, Pomt1, Popdc3, Pou2f1,
Pou3f2, Ppara, Ppargc1b, Ppm1f, Ppm1m, Ppme1, Ppp1r12b, Ppp1r13b, Ppp1r8, Ppp2r1a, Ppp2r5c, Ppp2r5e, Ppp6r2, Ppp6r3, Praf2, Prc1, Prdm10, Prdm16, Prdm4, Prepl, Prickle1, Prickle2, Prima1, Prkar1b, Prkar2a,
Prkca, Prkce, Pkd1, Prkd3, Rax, Prkrip1, Prlr, Proser2, Prpf38b, Prpf40b, Prps2, Prr12, Prr14l, Prr3, Prrc2b, Prrt3, Prrx1, Prune2, Prxl2b, Psd3, Psip1, Psmb2, Psmb5, Ptbp3, Ptger3,
Ptges, Pthlh, Ptp4a2, Ptpn14, Ptpn22, Ptprd, Ptpro, Pura, Purb, Pwp1, Pxdn, Pmp22, Tns1, Qser1, R3hcc1l, R3hdm4, Rab11fip3, Rab20, Rab22a, Rab2a, Rab30, Rab31, Rab3a, Rab43, Rab6b,
Rab7, Rab8a, Rab8b, Rabgef1, Rabif, Rabl3, Rac2, Rae1, Raf1, Rag1, Rai1, Ralbp1, Ralgapb, Ralgps1, Ranbp10, Rangap1, Rapgef2, Rapgef4, Rapgef5, Rapgefl1, Rasal2, Rasl12, Rassf2, Rassf3, Rassf8,
Rb1, Rbfox2, Rbm12b1, Rbm20, Rbm33, Rbm41, Rbm42, Rbsn, Rcan1, Rcor1, Rcor2, Pan2, Reck, Recql, Reep3, Reg3a, Reg4, Rell1, Ret, Rfesd, Rfx3, Rfx7, Rgmb, Rgs6, Rgs7bp,
Rgs9bp, Rhbdf2, Rhof, Ric3, Ric8b, Rigi, Rimbp2, Rims3, Riox2, Rlim, Rnasel, Rnd2, Rnf114, Rnf138, Rnf144a, Rnf168, Rnf208, Rnf222, Rnf39, Rora, Rp1l1, Rpap3, Rpp30, RPS10-NUDT3, Rps6ka2,
Rps6ka4, Rps6ka6, Rps6kb2, Rreb1, Rrp7a, Rspo1, Rspo2, Rtf2, Rtl6, Rtl8a, Rtl8b, Rtn4rl1, Rttn, Rusc1, Rybp, SAA2-SAA4, Saa4, Samd12, Samd13, Samsn1, Samtor, Sap30l, Sapcd1, Sapcd2, Sar1a,
Sar1b, Sash1, Sass6, Satb2, Sbno1, Scamp4, SCD5, Scml4, Scn1a, Scn5a, Scrn1, Scrt2, Scube3, Sdk1, Sec14l1, Sec14l4, Sec14l5, Sec16b, Sec22c, Sec24b, Sec61a1, Sec62, Sema3e, Sema6a, Sema6d,
Sema7a, Senp1, Septin11, Septin6, Serpinb5, Serpine1, Sertad2, Sertm1, Sestd1, Setbp1, Setd5, Setd6, Setd7, Setx, Sez6l, Wbp4, Sf3b3, Sfmbt2, Sfrp1, Sfrp5, Sfxn5, Sgcd, Sgms2, Sgpl1, Sgsm2,
Sh3bp4, Sh3kbp1, Sh3pxd2a, Sh3rf2, Shb, She, Shisa9, Shisal1, Shroom4, Sike1, Sim1, Siral2, Sirt3, Slain2, Slc10a7, Slc12a5, Slc12a7, Slc12a8, Slc16a9, Dda1, Slc1a5, Slc1a7, Slc22a15, Slc22a23, Slc22a3,
Slc23a1, Slc24a2, Slc24a3, Slc24a4, Slc25a22, Slc25a36, Slc26a10, Slc27a4, Slc2a13, Slc30a9, Slc35c1, Slc37a1, Slc37a2, Slc38a1, Slc39a11, Slc46a3, Rft1, Slc5a1, SLC5A4, Slc66a2, Slc6a13, Slc6a17, Slc6a2, Slc6a7, Slc6a9,
Slc7a14, Slc7a1, Slc7a5, Slc7a8, Slk, Slurp1, Smad2, Smad4, Smarca2, Smc6, Smdt1, Smg6, Smurf1, Snap29, Snca, Sncaip, Sncg, Sned1, Snph, Snrnp200, Snrpg, Sntb2, Snupn, Snx19, Snx20,
Snx30, Sobp, Socs5, Sorcs3, Sort1, Sox10, Sox12, Sox7, Sparc, Spast, Spata19, Spata2, Specc1l, Spn, Spns2, Spock1, Spon1, Sppl3, Sprr3, Sptb, Sptbn1, Sptssa, Srgap3, Srl, Srprb,
Srrm3, Ss18l1, Sspn, Ssr1, Sstr5, St13, St3gal2, St6gal1, St6galnac5, St6galnac6, Stac, Stard3, Stard4, Stat5a, Stat6, Stau2, Steap2, Stimate, Stk10, Stk24, Stk35, Stk4, Stmn1, Stmn4, Stra6,
Strn, Stum, Stx17, Stx1b, Stx7, Stxbp1, Stxbp4, Stxbp5, Styx, Sucnr1, Suds3, Sulf1, Sumf1, Susd5, Susd6, Suv39h2, Svop, Syce1, Syncrip, Syndig1, Syngr1, Syngr3, Synj2bp, Synpo2, Sypl2,
Syt1, Syt13, Syt2, Syt3, Szt2, Tab1, Tacc1, Tada1, Tada3, Taf2, Taf5l, Taok1, Tbc1d14, Tbc1d20, Tbc1d24, Tbx2, Tc2n, Tceal7, Tcta, Tdrd1, Tead1, Telo2, Tenm4, Tent4a, Tent5a,
Tent5c, Tes, Tesmin, Tet1, Tet2, Tet3, Tex35, Tfap2c, Tfec, Tgfb3, Tgfbi, Tgfbr2, Tgoln2, Thap2, Thsd7a, Tk2, Tkfc, Tlcd3a, Tll2, Tlnrd1, Tlx1, Tmc7, Tmed6, Tmem100, Tmem109,
Tmem127, Tmem129, Tmem130, Tmem131, Tmem132d, Tmem134, Tmem135, Tmem154, Tmem167, Tmem167b, Tmem174, Tmem19, Tmem192, Tmem201, Tmem209, Tmem214, Tmem215, Tmem229a, Tmem240, Tmem250, Tmem268, Tmem35b, Tmem43, Tmem45b, Tmem47,
Tmem63c, Tmem92, Tmod1, Tmpo, Tmprss13, Tmprss6, Tmtc2, Tmtc4, Tmx3, Tnfrsf19, Tnfrsf9, Tnfsf13, Tnfsf4, Tnfsfm13, Tnni1, Tnpo1, Tnrc6a, Tnrc6b, Tob2, Tollip, Tom1l2, Tor1aip2, TP63, TPD52L3, Tppp,
Tprg1, Tprg1l, Traf6, Trak1, Tram1, Tram2, Trdmt1, Trdn, Treml4, Tril, Trim25, Trim29, Trim32, Trim33, Trim39, Trim54, Trim58, Trim59, Trim7, Trio, Trp73, Trpc3, Trpc4ap, Tsc1, Tsc22d3,
Tsen2, Tsnax, Tspan11, Tspan13, Tspan14, Tspan18, Tspan6, Tspan9, TTC30A, Ttc39c, Tti2, Ttll1, Ttll4, Tubb4b, Tubd1, Tubgcp3, Tufm, Tulp4, Txlna, Txndc15, Ubash3b, Ube2d1, Ube2g1, Ube2g2, Ube2h,
Ube2j1, Ube2ql1, Ube2r2, Ube3a, Ube3b, Ubr2, Ubr3, Ubr5, Ubxn2b, Ucn2, Ufm1, Uggt1, Ulk1, Unc13b, Unc5b, Unc5c, Unc5cl, Ung, Ush2a, Usp13, Usp14, Usp30, Usp37, Usp47, Usp48,
Usp5, Usp9y, UTP14C, Vamp1, Vash1, Vash2, Vav2, Vcl, Vdr, Vma21, Vps37c, Vps53, Vsir, Wasf2, Wbp11, Wbp1l, Wdfy1, Wdr19, Wdr24, Wdr41, Wdr43, Wdr59, Wdr7, Wdr72, Wdr82,
Wfdc12, Wfdc5, Wfs1, Whamm, Wipf1, Wipf3, Wnk1, Wnk3, Wnt4, Wnt5a, Wnt7b, Wwc2, Wwtr1, Xkr4, Xpo5, Xxylt1, Xylt1, Yeats4, Ykt6, Ypel2, Ypel4, Ythdf2, Ywhaq, Zbed4, Zbtb11,
Zbtb20, Zbtb21, Zbtb24, Zbtb39, Zbtb40, Zbtb46, Zbtb47, Zbtb7a, Zc3h11a, Zc3h12a, Zc3h12b, Zc3h15, Zc3hav1, Zcchc24, Zcchc7, Zdhhc21, Zdhhc23, Zdhhc3, Zdhhc7, Zeb2, Zfand1, Zfand2b, Zfand5, Zfp12, Zfp207,
Zfp217, Zfp277, Zfp319, Zfp365, Zfp385b, Zfp407, Zfp46, Zfp518a, Zfp523, Zfp532, Zfp536, Zfp609, Zfp618, Zfp629, Zfp652, Zfp668, Zfp697, Zfp704, Zfp750, Zfp787, Zfx, Zfyve16, Zfyve27, Zhx1, Zhx3,
Zkscan2, Zkscan3, Zmiz1, Zmpste24, ZNF135, ZNF233, ZNF236, ZNF3, ZNF324, ZNF362, ZNF395, ZNF449, ZNF606, ZNF623, ZNF781, ZNF80, Znhit1, Znrf1, Znrf3, Zswim6, Zxdc
